microRNA set: Idiopathic Scoliosis
Species: Homo sapiens
Database: miEAA, HMDD precursor

microRNAs (1):
hsa-mir-145
